Organism: Homo sapiens
Source: Harmonizome
Gene-disease associations curated from genetic association studies

ABCB1, CYP2C19 (tacrolimus pharmacokinetics; disease cluster belonging to disease group pharmacogenomic (Genetic Association Database))
PTH1R (malignancy)
ABCB1, ABCC2, ABCG2, SLCO1A2 (metabolite of mycophenolic acid; disease cluster belonging to disease group pharmacogenomic (Genetic Association Database))
LRPAP1 (goiter; hypothyroidism; disease cluster belonging to disease group unknown (Genetic Association Database))
FGFR2, FGFR3, TWIST1 (craniosynostosis; A synostosis that results_in premature fusion located_in skull. (Human Disease Ontology, DOID_2340))
HLA-DQB1, HLA-DRB1, HLA-DRB4, HLA-DRB5 (allergy, latex; latex allergy; pemphigoid, bullous; disease cluster belonging to disease group immune (Genetic Association Database))
FZD4, LRP5, VEGFA (retinopathy; Any disease or disorder of the retina. (Experimental Factor Ontology, EFO_0003839))
ACE, EPAS1, VHL (polycythemia; Abnormally high mass or concentration of red blood cells in the blood, either due to an increase in erythropoiesis or a decrease in plasma volume. (Experimental Factor Ontology, EFO_0005804))
HLA-DPB1, HLA-DQA1, TNF (berylliosis; hypersensitivity; disease cluster belonging to disease group infection (Genetic Association Database))
CYP2D6 (extrapyramidal side effects; disease cluster belonging to disease group psych (Genetic Association Database))
ABCB11, ABCB4, ABCG5, ABCG8, CYP7A1, LRPAP1 (gallstones; Solid crystalline precipitates in the BILIARY TRACT, usually formed in the GALLBLADDER, resulting in the condition of CHOLELITHIASIS. Gallstones, derived from the BILE, consist mainly of calcium, cholesterol, or bilirubin. (Experimental Factor Ontology, EFO_0004210))
IL1B, IL1R1, PLAU, VDR (urinary calculi; caliculi, or a solid concretion or crystal aggregation, found in the urinary bladder; often embedded in a glycoprotein matrix which may also contain some nonglycoproteins when associated with infection (Mammalian Phenotype Ontology, MP_0011625))
APC (adenomatous polyposis; disease cluster belonging to disease group cancer (Genetic Association Database))
TAP1, TAP2 (dengue;)
SLC6A4 (schizoid traits; disease cluster belonging to disease group psych (Genetic Association Database))
GHR (mandibular height; disease cluster belonging to disease group other (Genetic Association Database))
DRD4 (nocturnal enuresis; Enuresis occurring during sleeping hours. (Human Phenotype Ontology, HP_0010677))
ACE, LTA (azoospermia; oligoasthenospermia; disease cluster belonging to disease group reproduction (Genetic Association Database))
PRKN (lysine)
HLA-DQA1, HLA-DQB1, HLA-DRB1 (pemphigoid, bullous)
CYP7A1 (neuromyelitis optica; A central nervous system disease characterized by acute neuritis located_in eye and demyelination located_in optic nerve and located_in spinal cord. (Human Disease Ontology, DOID_8869))
ACE, APOE, PON1, PPARG (human fertility; disease cluster belonging to disease group aging (Genetic Association Database))
LIPC (dyslipidemia; An inherited metabolic disorder that involves the creation and degradation of lipids. (Human Disease Ontology, DOID_3146))
GLA (apoplexy; fabry disease; stroke; disease cluster belonging to disease group unknown (Genetic Association Database))
XRCC3 (cytogenetic studies; nitrosamine; 4-(methylnitrosamino)-1-(3-pyridyl)-1-butanone; cytotoxicity; disease cluster belonging to disease group other (Genetic Association Database))
FCGR3A, HLA-B, HLA-DQA1, HLA-DQB1, HLA-DRB1, PTPN22 (myositis; An inflammatory process affecting the skeletal muscles. Causes include infections, injuries, and autoimmune disorders.. Inflammation of a muscle or muscle tissue. (Experimental Factor Ontology, EFO_0000783))
CXCL8 (nephritis)
HTR3A, HTR3B, HTR3C, HTR3D, HTR3E, TACR1 (nausea; pregnancy complications; disease cluster belonging to disease group reproduction (Genetic Association Database))
FGFR1, GNRH1, GNRHR, KISS1R, NSMF (hypogonadotropic hypogonadism; No OMIM mapping, confirmed by DO. [LS]. (Human Disease Ontology, DOID_1921))
FBN1, TGFBR1, TGFBR2 (marfan syndrome; OMIM mapping confirmed by DO. [SN]. (Human Disease Ontology, DOID_14323))

Collection: GAD Gene-Disease Associations
